Organism: Homo sapiens
Source: Harmonizome dataset Pathway Commons Protein-Protein Interactions
Set type: interacting protein
Association: protein-protein associations from low-throughput or high-throughput protein-protein interaction data
Measurement: association by data aggregation

Genes (52):
ADD3, ASAP1, BMI1, CBX4, CCDC158, CENPF, CHCHD3, CHD7, CPNE3, CROCC, CSNK2A1, CSNK2A2, CSNK2B, E2F1, ERCC6, FER, H1-1, HDAC8, KHDRBS2, MKI67, MME, MOV10, NUP98, PCGF2, PCGF6,
PHC1, PHC2, PHC3, RING1, RNF17, RNF2, RUVBL2, SEC16A, SFN, SLC25A5, SMC1A, SMC3, SMG1, STAG2, STAMBPL1, SVIL, TPM3, TPM4, WDHD1, YWHAB, YWHAE, YWHAG, YWHAH, YWHAQ, YWHAZ,
ZNF546, ZSCAN2

Set: MDM1
Mdm1 nuclear protein homolog (mouse). This gene encodes a nuclear protein similar to the mouse double minute 1 protein. The mouse gene is located in double minute (DM) chromatin particles, is amplified in the mouse transformed 3T3 cell line, and the encoded protein is able to bind to p53. Alternatively spliced transcript variants encoding different isoforms have been found for this gene. [provided by RefSeq, Mar 2011] (NCBI Entrez Gene Database, 56890)
Link: http://www.ncbi.nlm.nih.gov/gene/56890
